meiotic DNA integrity checkpoint signaling (GO:0044778)
Homo sapiens, miEAA, GO Annotations indirect mature

microRNAs (28):
- hsa-miR-1827
- hsa-miR-203b-3p
- hsa-miR-24-3p
- hsa-miR-30c-5p
- hsa-miR-383-3p
- hsa-miR-3929
- hsa-miR-4284
- hsa-miR-4478
- hsa-miR-450a-1-3p
- hsa-miR-4649-3p
- hsa-miR-4722-5p
- hsa-miR-4747-5p
- hsa-miR-4761-5p
- hsa-miR-4768-3p
- hsa-miR-485-5p
- hsa-miR-5196-5p
- hsa-miR-665
- hsa-miR-6748-5p
- hsa-miR-6769a-5p
- hsa-miR-6769b-5p
- hsa-miR-6808-5p
- hsa-miR-6821-5p
- hsa-miR-6884-5p
- hsa-miR-6893-5p
- hsa-miR-7158-3p
- hsa-miR-7160-5p
- hsa-miR-7977
- hsa-miR-940
